Organism: Homo sapiens
Source: miRecords validated targets

Validated targets (1):
- KRT7 (keratin 7): PMID 0

microRNA: has-miR-199a*
